Relations of Homo sapiens GFI1 in curated interaction databases, through Pathway Commons

GFI1 interacts with ARIH2 (BioGRID) [PMID 17646546]; ATXN1 (BIND) [PMID 16122429]; AURKA (BioGRID) [PMID 32989298]; CHAF1A (IntAct/BioGRID) [PMID 21570500]; CUL1 (BioGRID) [PMID 31289136]; EHMT2 (IntAct/BioGRID) [PMID 16287849]; FBXW7 (BioGRID) [PMID 31289136]; GSK3B (BioGRID) [PMID 31289136]; HDAC1 (IntAct/BioGRID) [PMID 16287849]; HDAC2 (BioGRID) [PMID 17707228, 31289136]; IL17F (IntAct) [PMID 33179750]; KDM1A (BioGRID) [PMID 17707228]; PIAS3 (IntAct/BioGRID/HPRD) [PMID 11060035]; PIAS4 (IntAct) [PMID 17636019]; PICK1 (IntAct/BioGRID/HPRD) [PMID 16713569]; PRDM5 (IntAct/BioGRID) [PMID 17636019]; PRMT1 (BioGRID) [PMID 31289136]; RCOR1 (BioGRID) [PMID 17707228]; RELA (IntAct/BioGRID) [PMID 20547752]; RUNX1T1 (BioGRID/HPRD) [PMID 12874834]; SPI1 (IntAct/BioGRID) [PMID 17197705]; TNFSF4 (IntAct) [PMID 33179750]; TNIP2 (BioGRID) [PMID 27609421]; TP53 (IntAct) [PMID 23410974]; U2AF1L4 (IntAct) [PMID 16819553].
GFI1 interacts with UBE2I (IntAct) [PMID 17636019]; ZBTB17 (IntAct/DIP/BioGRID) [PMID 19164764].
GFI1 is in a complex with AJUBA (CORUM) [PMID 18805794]; HDAC1 (CORUM) [PMID 18805794]; HDAC2 (CORUM) [PMID 18805794]; HDAC3 (CORUM) [PMID 18805794].